Organism: Homo sapiens
Source: GenCC gene-disease validity submissions

Genes (1):
- TRAIP (TRAF interacting protein): strong (autosomal recessive, Labcorp Genetics (formerly Invitae)) PMID:26595769; strong (autosomal recessive, PanelApp Australia) PMID:26595769; strong (autosomal recessive, G2P) PMID:26595769

Disease: Seckel syndrome 9
Identifier: MONDO:0014767
